Organism: Mus musculus
Source: miEAA, GO Annotations indirect mature

microRNAs (28):
- mmu-let-7b-5p
- mmu-miR-1195
- mmu-miR-144-3p
- mmu-miR-15a-5p
- mmu-miR-17-5p
- mmu-miR-181a-5p
- mmu-miR-19b-3p
- mmu-miR-1a-3p
- mmu-miR-206-3p
- mmu-miR-222-3p
- mmu-miR-223-3p
- mmu-miR-26a-5p
- mmu-miR-297a-5p
- mmu-miR-301b-3p
- mmu-miR-3082-5p
- mmu-miR-3089-5p
- mmu-miR-30a-5p
- mmu-miR-324-3p
- mmu-miR-33-3p
- mmu-miR-33-5p
- mmu-miR-340-5p
- mmu-miR-425-5p
- mmu-miR-665-3p
- mmu-miR-706
- mmu-miR-758-3p
- mmu-miR-7b-5p
- mmu-miR-804
- mmu-miR-9-5p

microRNA set: export across plasma membrane (GO:0140115)
